# hereditary spastic paraplegia 54

Organism: Homo sapiens
Source: Rat Genome Database disease ontology annotations
Evidence codes: IAGP association of genotype and phenotype; ISS sequence or structural similarity

A hereditary spastic paraplegia that has material basis in mutation in the DDHD2 gene on chromosome 8p11.

Genes annotated directly (1):
- DDHD2 (DDHD domain containing 2): IAGP from ClinVar; IAGP from OMIM; IAGP from ClinVar PMID:16199547; 7 more

Identifier: DOID:0110806
Synonyms: autosomal recessive spastic paraplegia 54; autosomal recessive spastic paraplegia type 54; DDHD2-RELATED DISORDERS; SPG54
Parent terms: is a autosomal recessive disease; is a hereditary spastic paraplegia
